Organism: Homo sapiens
Source: miEAA, miRTarBase mature

microRNAs (12):
- hsa-miR-524-5p
- hsa-miR-520d-5p
- hsa-miR-582-5p
- hsa-miR-101-3p
- hsa-miR-122-5p
- hsa-miR-30a-5p
- hsa-miR-16-5p
- hsa-miR-499a-3p
- hsa-miR-144-3p
- hsa-miR-499b-3p
- hsa-miR-320a-3p
- hsa-miR-6504-3p

microRNA set: NT5C3A
